vasodilation
Bos taurus, Gene Ontology annotations

An increase in the internal diameter of blood vessels, especially arterioles or capillaries, due to relaxation of smooth muscle cells that line the vessels, and usually resulting in a decrease in blood pressure.

Identifier: GO:0042311
Synonyms: positive regulation of blood vessel size; vasodilatation
Parent terms: is a blood vessel diameter maintenance
Child terms with annotated genes: norepinephrine-epinephrine-mediated vasodilation involved in regulation of systemic arterial blood pressure (3); relaxation of vascular associated smooth muscle (3)
Aspect: biological process
Evidence codes: IBA biological aspect of ancestor; IEA electronic annotation; IMP mutant phenotype; ISA sequence alignment; ISS sequence or structural similarity

Genes annotated directly (6):
- AGTR2 (angiotensin II receptor type 2): involved in, IBA; IEA
- ADORA2B (adenosine A2b receptor): involved in, IBA
- KCNMA1 (potassium calcium-activated channel subfamily M alpha 1): involved in, IBA; ISA PMID:8973172
- F2RL1 (F2R like trypsin receptor 1): involved in, IEA; ISS
- CASR (calcium sensing receptor): involved in, ISS
- VAMP2 (vesicle associated membrane protein 2): involved in, IMP PMID:21926345

Genes annotated directly: involved in, IEA (4):
- CPS1 (carbamoyl-phosphate synthase 1)
- DRD1 (dopamine receptor D1)
- KNG1 (kininogen 1)
- NOS1 (nitric oxide synthase 1)

Further genes annotated to more specific terms (5):
SOD1 A0AAF6ZA83 ADRB1 ADRB3 ADRB2
